Organism: Homo sapiens
Source: Enrichr library HuBMAP ASCTplusB augmented 2022
Set type: marker genes of a cell type
Resource: https://hubmapconsortium.github.io/ccf-asct-reporter/

Genes (101):
HDC, LTF, ADGRE3, STEAP4, NLRP12, DEFA3, MLC1, TIGD3, PADI4, PHOSPHO1, CYP4F12, RNASE3, INKA2, CEACAM4, SLC45A3, FFAR2, GPR27, SEPTIN5, DPEP3, LGALS12, CRISP3, MME, NFE2, FCER1A, IL5RA,
VNN3P, KCNE3, HAL, FCGR3B, PROK2, LAT2, GP9, P2RY13, CMTM2, MGAM, ADGRG3, CACNG6, FPR1, BTNL8, CXCR2, ENPP3, LCN2, CYP4F3, GATA1, PYGL, MMP25, CLC, IRAG1, VSTM1, OXER1,
RAB44, HPGDS, TAL1, TNFRSF10C, CEACAM3, CFP, HRH4, SIGLEC10, KRT23, FPR2, CAMP, TREML2, HSPA6, CSF2RB, RNASE2, P2RX1, PTGDR2, CCR3, ROPN1L, CMTM5, GATA2, TRPM6, MS4A3, TCN1, GPR162,
HHEX, HCG27, GBGT1, CSF3R, C3orf86P, MS4A2, RP11-704M14.2, RP11-723O4.6, CPA3, SIGLEC5, KCTD15, GAPT, SLC24A3, FES, LMTK1, ITGA2B, PRSS33, PADI2, CCNJL, CXCR1, RASGRP4, PGLYRP1, SCARF1, CD300LF, LMO2,
CEBPE

Set: eosinophil - Blood
